Kjellin syndrome
Homo sapiens, Orphanet rare diseases and associated genes

Autosomal recessive spastic paraplegia type 15 is a complex form of hereditary spastic paraplegia characterized by a childhood to adulthood onset of slowly progressive lower limb spasticity (resulting in gait disturbance, extensor plantar responses and decreased vibration sense) associated with mild intellectual disability, mild cerebellar ataxia, peripheral neuropathy (with distal upper limb amyotrophy) and retinal degeneration. Thin corpus callosum is a common imaging finding.

Identifier: ORPHA:100996
Parent terms: is a Autosomal recessive complex spastic paraplegia; is a Rare syndromic intellectual disability without multiple congenital anomalies/dysmorphic syndrome; is a Rare disorder with progressive predominantly macular disorder as a major feature

Associated genes (1):
- ZFYVE26 (zinc finger FYVE-type containing 26): disease-causing germline mutation(s), PMID:18394578 PMID:19805727
